# enzyme binding

Organism: Caenorhabditis elegans
Source: Gene Ontology annotations
Aspect: molecular function
Further genes annotated only to more specific terms: 313
Evidence codes: IEA electronic annotation; IPI physical interaction

Binding to an enzyme, a protein with catalytic activity.

Genes annotated directly (28):
- rib-1 (Exostosin-1 homolog): enables, IPI with rib-2 PMID:17237233
- atfs-1 (Stress activated transcription factor atfs-1): enables, IPI with ulp-4 PMID:30642431
- ercc-1 (ERCC1-like central domain-containing protein): enables, IPI with xpf-1 PMID:23874210
- mus-81 (Crossover junction endonuclease MUS81): enables, IPI with eme-1 PMID:23874210
- smg-3 (MIF4G domain-containing protein): enables, IPI with smg-2 PMID:17562857
- rnp-8 (RRM domain-containing protein): enables, IPI with gld-2 PMID:19460348
- xpf-1 (DNA repair endonuclease XPF): enables, IPI with him-18 PMID:23874210
- dve-1 (Homeobox protein dve-1): enables, IPI with ulp-4 PMID:30642431; IPI with hda-1 PMID:32934238
- slx-1 (Structure-specific endonuclease subunit SLX1 homolog): enables, IPI with him-18 PMID:22927825; IPI with him-18 PMID:23874210
- eri-5 (Protein kinase domain-containing protein;Tudor domain-containing protein): enables, IPI with dcr-1 PMID:22179787
- egl-27 (Egg-laying defective protein 27;GATA-type domain-containing protein): enables, IPI with ubc-9 PMID:25567989
- crn-5 (Exosome complex component RRP46 homolog): enables, IPI with crn-4 PMID:20660080
- him-18 (SAP domain-containing protein): enables, IPI with xpf-1 PMID:23874210; IPI with mus-81 PMID:23874210
- sop-2 (Polycomb protein sop-2;SAM domain-containing protein): enables, IPI with ubc-9 PMID:15107848
- sqv-5 (Chondroitin sulfate synthase sqv-5;Hexosyltransferase): enables, IPI with mig-22 PMID:17237233
- rpa-2 (Replication protein A C-terminal domain-containing protein): enables, IPI with wrn-1 PMID:18558712; IPI with wrn-1 PMID:22257160
- hpl-1 (Chromobox protein homolog hpl-1): enables, IPI with spr-5 PMID:26476455
- lin-28 (Protein lin-28): enables, IPI with pup-2 PMID:19713957; IEA
- cysl-1 (Cysteine synthase 1): enables, IPI with egl-9 PMID:22405203
- ced-12 (Cell death abnormality protein 12): enables, IPI with psr-1 PMID:14645848
- daf-16 (Forkhead box protein O): enables, IPI with sir-2.4 PMID:23028355
- mig-22 (Chondroitin sulfate synthase mig-22): enables, IPI with sqv-5 PMID:17237233
- rib-2 (Exostosin-like-3 homolog): enables, IPI with rib-1 PMID:17237233
- rpa-1 (putative replication factor A 73 kDa subunit): enables, IPI with wrn-1 PMID:18558712; IPI with wrn-1 PMID:22257160
- tbx-2 (T-box protein 2): enables, IPI with gei-17 PMID:16701625; IPI with ubc-9 PMID:16701625
- him-6 (RecQ-like DNA helicase blm-1): enables, IPI with top-3A PMID:11856370
- glr-1 (Glutamate receptor 1): enables, IPI with usp-46 PMID:21273419
- wah-1 (Pyr_redox_2 domain-containing protein): enables, IPI with scrm-1 PMID:17401362

Genes annotated directly: enables, IEA (10):
cpsf-4, egc-2, F07E5.5, F40F12.9, K02F6.1, K08D12.3, rbpl-1, sfa-1, sluh-7, unc-89

Identifier: GO:0019899
Parent terms: is a protein binding
Child terms with annotated genes: protease binding (11); adenylate cyclase binding (2); DEAD/H-box RNA helicase binding (13); kinase binding (108); phosphatase binding (30); histone acetyltransferase binding (2); glutamate-cysteine ligase catalytic subunit binding (1); zymogen binding (2); histone deacetylase binding (9); phospholipase binding (1); ubiquitin-like protein ligase binding (33); ubiquitin-like protein conjugating enzyme binding (19); nitric-oxide synthase binding (1); GTPase binding (67); ATPase binding (9); RNA polymerase binding (27); DNA polymerase binding (4)
